Organism: Homo sapiens
Source: DISEASES (Jensen lab), knowledge channel; confidence from 1 to 5

Genes annotated directly (7):
- KRT14 (keratin 14): confidence 2, AmyCo | confidence 5, MedlinePlus
- ACTB (actin beta): confidence 2, AmyCo | confidence 4, AmyCo
- SAA1 (serum amyloid A1): confidence 3, AmyCo | confidence 4, AmyCo
- C3 (complement C3): confidence 4, AmyCo; UniProtKB-KW | confidence 5, MedlinePlus
- CST3 (cystatin C): confidence 4, AmyCo; UniProtKB-KW | confidence 5, MedlinePlus
- SAA2 (serum amyloid A2): confidence 3, AmyCo | confidence 4, AmyCo
- C9 (complement C9): confidence 4, AmyCo; UniProtKB-KW | confidence 5, MedlinePlus

Genes annotated directly: confidence 5, MedlinePlus | confidence 4, UniProtKB-KW (34):
BAZ1B FGFR2 ATXN3 C2 LIMK1 CACNA1A CHEK2 HMCN1 CFB TP53 BCL7B CFH TGFBR2 ABCA4 ATXN2 EXT1 MSH6 ERCC6 MSH2 FBLN5 CX3CR1 EPCAM HTRA1 EXT2 PMS2
ARMS2 FGFR3 ELOVL4 ATXN1 MLH1 PMP22 CFI SNAI2 NOP56

Genes annotated directly: confidence 5, MedlinePlus (352):
SELENON, PIK3CD, TNFRSF10A, TGFBR1, SOX9, ABCC8, POLR1D, MYH7, HNF4A, COL2A1, TSHZ1, TLR3, TRPV4, VKORC1, TTN, FLNA, PLG, POLR1C, ANO5, SCN2A, CACNA1S, CHRNA4, COL11A2, SOX2, AARS1,
COMT, POGZ, KIT, CETP, KRT17, HOXA13, IRF6, NOD2, ABCB7, CAV3, CHRNB2, PAFAH1B1, FBXO38, KANSL1, TPM2, RELN, MYOF, MIR17HG, TUBB2B, FZD6, DICER1, NFIX, CASR, STN1, DCTN1,
GTF2I, GJB2, SCN9A, DPP9, CALR, ENG, PDX1, TGFB1, BSCL2, KRT86, PIK3R1, SLC2A1, DKC1, PAX3, ELMOD2, TBL2, AADAC, DNMT3A, MUC5B, TRPS1, ABCA1, SMC1A, WNT4, AHDC1, FGFR1,
GABRA1, LGI1, WT1, ABAT, KCNK9, PNKD, BMPR1A, MYCN, GNA11, RYR1, DSP, KRT16, ATN1, KIF1B, GABRB3, KARS1, MAP2K1, FBN2, NOG, LZTR1, GGCX, CFHR3, MICA, AANAT, CTNNA1,
SH3BP2, TRIM50, ANK2, ANGPT1, GLI3, SMARCA4, CREBBP, GDF2, SRCAP, SFTPA2, SLC12A5, F2, KRT81, PLCB1, EVC2, SFTPA1, NF2, KRT6A, ARID2, CLDN4, HSPB3, PRKAR1A, HLA-DRB1, SMARCE1, ASPM,
STING1, BLK, FOXP2, KCNA1, INS, COG4, NSUN5, SALL4, TERT, TCOF1, CLDN3, TFAP2A, BICD2, LHCGR, HSPB1, BUD23, TERC, PTPN11, SMARCAD1, TGFB3, ALG3, SDHD, NOTCH3, TBC1D24, PIGA,
KCNJ5, SERPINC1, FZD9, TPM3, COL8A1, CYLD, ATP2C1, NCF1, IVD, OPA3, PACS1, TMEM127, TGFB2, COL10A1, FTL, PPP2R5D, MAPT, FLNB, TWIST1, EDN3, HNF1B, SERPING1, GABRB1, STAT3, EFTUD2,
F13B, STX1A, TH, VHL, ARID1B, TNFRSF1A, CYP4F2, MLXIPL, STXBP1, DEPDC5, DSPP, HCN1, BRAF, EVC, AKAP13, CFHR4, COMP, NEUROD1, TIMP3, MITF, NPRL3, DCX, SOX4, SCN4A, KRT6B,
DNAJC5, GTF2IRD2, ASXL1, DNMT1, KRT6C, ABHD11, METTL27, TBX5, COL4A1, ZEB2, GJB6, PHOX2B, GTF2IRD1, TSC1, CACNA1C, KCTD1, RAF1, ACVRL1, MAP2, FOXC1, CFHR2, F9, TMEM270, ADNP, HS3ST6,
LEMD3, SOX11, NOTCH2, PAX2, SALL1, SETBP1, QARS1, HSPB8, SMAD4, GCH1, KCNQ2, EP300, SFTPC, SMARCC2, hsa-miR-590-5p, LAT2, CDKL5, CYP2C9, GCK, CTNND1, EDNRB, YWHAE, LHX1, KLF11, SPR,
BEST1, RET, CHD2, RTEL1, ATP1A3, VPS37D, TUBA1A, FRK, ATL1, REEP1, SCN1A, FAM13A, SMARCB1, ELN, PRRT2, FOXC2, SCN8A, SYNGAP1, LIPC, TOLLIP, TBX1, KCNT1, CRK, PARN, SMAD3,
HRAS, SDHA, BEST2, TCF4, SMARCA2, PAX4, SLC25A22, EIF4H, KCNJ2, APPL1, TP63, FKBP6, CFHR5, TEK, CFHR1, TINF2, NF1, SERPINI1, RAD21, PROC, NLRP3, PLCG2, SOX10, SPTLC1, ITPA,
RUNX2, HNF1A, LORICRIN, DNAJC30, GARS1, SPRED1, TSC2, PTEN, SEPTIN9, STIM1, EZH2, KRT83, THAP1, CLIP2, ACTA1, CRH, NPRL2, RFC2, ATP11A, MED12, MAST1, CHRNA2, GNAS, F12, DPF2,
WASHC5, KCNJ11, KNG1, PITX2, MICAL1, LMX1B, DSG4, CDH1, AIMP1, ZNF341, CEL, ABCA3, GFAP, SDHB, MT-TS1, CSF1R, CABP4, WWOX, FILIP1L, BRAT1, ARID1A, LMNB1, DYNC1H1, ACVR1, HIVEP2,
KCNB1, LMNA

Genes annotated directly: confidence 4, UniProtKB-KW (45):
- AFG3L2 (AFG3 like matrix AAA peptidase subunit 2)
- ZFHX3 (zinc finger homeobox 3)
- SCYL1 (SCY1 like pseudokinase 1)
- EGR2 (early growth response 2)
- ATXN7-2
- KCNC3 (potassium voltage-gated channel subfamily C member 3)
- TPP1 (tripeptidyl peptidase 1)
- CDKN2A (cyclin dependent kinase inhibitor 2A)
- PPP2R2B (protein phosphatase 2 regulatory subunit Bbeta)
- DAGLA (diacylglycerol lipase alpha)
- PNPT1 (polyribonucleotide nucleotidyltransferase 1)
- PMS1 (PMS1 homolog 1, mismatch repair system component)
- GRM1 (glutamate metabotropic receptor 1)
- GJB1 (gap junction protein beta 1)
- PRKCG (protein kinase C gamma)
- KCND3 (potassium voltage-gated channel subfamily D member 3)
- TRPC3 (transient receptor potential cation channel subfamily C member 3)
- RAX2 (retina and anterior neural fold homeobox 2)
- THAP11 (THAP domain containing 11)
- CCDC88C (coiled-coil and HOOK domain protein 88C)
- PUM1 (pumilio RNA binding family member 1)
- ITPR1 (inositol 1,4,5-trisphosphate receptor type 1)
- PRX (periaxin)
- TTBK2 (tau tubulin kinase 2)
- DAB1 (DAB adaptor protein 1)
- TBP (TATA-box binding protein)
- BEAN1 (brain expressed associated with NEDD4 1)
- ATXN7 (ataxin 7)
- TLR4 (toll like receptor 4)
- ATXN10 (ataxin 10)
- MLH3 (mutL homolog 3)
- TDP2 (tyrosyl-DNA phosphodiesterase 2)
- ELOVL5 (ELOVL fatty acid elongase 5)
- FGF10 (fibroblast growth factor 10)
- TGM6 (transglutaminase 6)
- STUB1 (STIP1 homology and U-box containing protein 1)
- TMEM240 (transmembrane protein 240)
- VPS41 (VPS41 subunit of HOPS complex)
- PLD3 (phospholipase D family member 3)
- FGF14 (fibroblast growth factor 14)
- MME (membrane metalloendopeptidase)
- SNX14 (sorting nexin 14)
- EEF2 (eukaryotic translation elongation factor 2)
- FAT2 (FAT atypical cadherin 2)
- CACNA1G (calcium voltage-gated channel subunit alpha1 G)

Genes annotated directly: confidence 4, AmyCo (28):
- CLU (clusterin)
- APOC2 (apolipoprotein C2)
- HBZ (hemoglobin subunit zeta)
- B2M (beta-2-microglobulin)
- AGRN (agrin)
- SERPINA3 (serpin family A member 3)
- ALB (albumin)
- HSPG2 (heparan sulfate proteoglycan 2)
- APOA4 (apolipoprotein A4)
- APOA2 (apolipoprotein A2)
- APOA1 (apolipoprotein A1)
- LACRT (lacritin)
- LYZ (lysozyme)
- SDC3 (syndecan 3)
- APCS (amyloid P component, serum)
- CDSN (corneodesmosin)
- HBB (hemoglobin subunit beta)
- SDC2 (syndecan 2)
- ACTA2 (actin alpha 2, smooth muscle)
- AZGP1 (alpha-2-glycoprotein 1, zinc-binding)
- DCD (dermcidin)
- EEF1A1 (eukaryotic translation elongation factor 1 alpha 1)
- SDC1 (syndecan 1)
- GPC1 (glypican 1)
- SERPINA1 (serpin family A member 1)
- APOC3 (apolipoprotein C3)
- LECT2 (leukocyte cell derived chemotaxin 2)
- FGA (fibrinogen alpha chain)

Genes annotated directly: confidence 4, AmyCo | confidence 5, MedlinePlus (6):
- TGFBI (transforming growth factor beta induced)
- APP (amyloid beta precursor protein)
- ITM2B (integral membrane protein 2B)
- TTR (transthyretin)
- APOE (apolipoprotein E)
- GSN (gelsolin)

Genes annotated directly: confidence 2, AmyCo (4):
- ACTG1 (actin gamma 1)
- KRT1 (keratin 1)
- KRT5 (keratin 5)
- LGALS7 (galectin 7)

Further genes annotated to more specific terms (23):
- POLR3A (RNA polymerase III subunit A)
- CHRNA1 (cholinergic receptor nicotinic alpha 1 subunit)
- EYA1 (EYA transcriptional coactivator and phosphatase 1)
- SMOC1 (SPARC related modular calcium binding 1)
- STAC3 (SH3 and cysteine rich domain 3)
- WWP1 (WW domain containing E3 ubiquitin protein ligase 1)
- SIX5 (SIX homeobox 5)
- ALX4 (ALX homeobox 4)
- MLPH (melanophilin)
- RAB27A (RAB27A, member RAS oncogene family)
- SIX1 (SIX homeobox 1)
- SDHC (succinate dehydrogenase complex subunit C)
- CHRNG (cholinergic receptor nicotinic gamma subunit)
- PHF21A (PHD finger protein 21A)
- CHRND (cholinergic receptor nicotinic delta subunit)
- KLLN (killin, p53 regulated DNA replication inhibitor)
- NSD1 (nuclear receptor binding SET domain protein 1)
- RAPSN (receptor associated protein of the synapse)
- MYO5A (myosin VA)
- AKT1 (AKT serine/threonine kinase 1)
- PIK3CA (phosphatidylinositol-4,5-bisphosphate 3-kinase catalytic subunit alpha)
- SEC23B (SEC23 homolog B, COPII component)
- LTF (lactotransferrin)

Term: autosomal dominant disease
An autosomal genetic disease that is characterized by the presence of one disease-associated mutation of a gene which is sufficient to cause the disease.
Identifier: DOID:0050736
Parent terms: is a autosomal genetic disease
Child terms with annotated genes: lacrimoauriculodentodigital syndrome 1 (3); Hailey-Hailey disease (1); multiple endocrine neoplasia type 2A (6); Andersen-Tawil syndrome (2); Frasier syndrome (1); pachyonychia congenita (5); campomelic dysplasia (1); Loeys-Dietz syndrome (5); Costello syndrome (1); Carney complex (1); monilethrix (4); maturity-onset diabetes of the young (14); Charcot-Marie-Tooth disease type 3 (4); hereditary systemic amyloidosis 2 (21); hereditary systemic amyloidosis 1 (1); Cowden syndrome 1 (9); Bart-Pumphrey syndrome (1); Beare-Stevenson cutis gyrata syndrome (1); Birk-Barel syndrome (1); Blau syndrome (1); branchiooculofacial syndrome (1); Brooke-Spiegler syndrome (1); paraganglioma (7); juvenile polyposis syndrome (2); tarsal-carpal coalition syndrome (1); multiple cutaneous and mucosal venous malformations (1); familial encephalopathy with neuroserpin inclusion bodies (1); Townes-Brocks syndrome (1); popliteal pterygium syndrome (1); Timothy syndrome (1); autosomal dominant intellectual developmental disorder (19); Stormorken syndrome (1); chromosome 15q24 deletion syndrome (1); chromosome 17q12 deletion syndrome (2); chromosome 18q deletion syndrome (3); chromosome 19p13.13 deletion syndrome (6); Feingold syndrome (3); Holt-Oram syndrome (1); Miller-Dieker lissencephaly syndrome (3); Mowat-Wilson syndrome (1); Perry syndrome (1); Pitt-Hopkins syndrome (1); permanent neonatal diabetes mellitus (5); autosomal dominant nocturnal frontal lobe epilepsy (9); Muenke syndrome (1); congenital central hypoventilation syndrome (1); hand-foot-genital syndrome (1); Duane-radial ray syndrome (1); familial temporal lobe epilepsy 1 (4); typical adult-onset autosomal dominant demyelinating leukodystrophy (1); hereditary neuropathy with liability to pressure palsies (1); interstitial lung disease 1 (25); CST3-related cerebral amyloid angiopathy (13); APP-related cerebral amyloid angiopathy (5); ITM2B-related cerebral amyloid angiopathy 1 (12); ITM2B-related cerebral amyloid angiopathy 2 (13); hereditary sensory and autonomic neuropathy type 1 (2); distal myopathy 1 (1); spinal muscular atrophy with lower extremity predominant (2); Legius syndrome (1)
